# MAPK9 (mitogen-activated protein kinase 9)

Organism: Homo sapiens
Source: KEA3, Cheng.PPI library
Content: binding partners compiled by Cheng and colleagues

Interacting proteins (61):
ACP5, ARRB1, ARRB2, ATF2, ATF7, BAZ1B, BCL2L11, CEP126, CEP44, CLU, DUSP1, DUSP10, DUSP16, DUSP19, DUSP4, EEF2K, ELK1, ELK3, GPR143, GRB2, H3-3A, HDAC1, HDAC3, HDAC9, HSF1,
IRS1, JDP2, JUNB, JUND, LMAN2, MACF1, MAP2K4, MAP2K7, MAP3K1, MAPK8IP1, MAPK8IP2, MAPK8IP3, MAPKAPK5, MAPKBP1, MFN2, NFATC2, NFATC3, PRKD1, PRKDC, RB1, RPS6KB1, SF3B4, SH3BP5, SMAD2, SMAD3,
SSU72, STAT3, TOB1, TP53, TRAF2, TUSC2, WDR62, XPNPEP1, XPO7, ZBTB25, ZFTRAF1
